# positive regulation of cell adhesion

Organism: Danio rerio
Source: Gene Ontology annotations
Aspect: biological process
Evidence codes: IBA biological aspect of ancestor; IEA electronic annotation

Any process that activates or increases the frequency, rate or extent of cell adhesion.

Genes annotated directly (5):
- frmd5a (FERM domain containing 5a): involved in, IBA
- abl1 (ABL proto-oncogene 1, non-receptor tyrosine kinase): involved in, IEA
- frmd5b (FERM domain containing 5b): involved in, IBA
- lta (lymphotoxin alpha (TNF superfamily, member 1)): involved in, IEA
- epb41l4b (erythrocyte membrane protein band 4.1 like 4B): involved in, IBA

Further genes annotated to more specific terms (33):
pdpn cfap77 edil3b brd4 mhc2d8.46a si:dkey-32e6.6 ccdc80 mhc2d4b emilin2b zmp:0000001006 fga ecm2 ambra1a ccdc80l2 opa1 edil3a ccdc80l1 robo4 b2m vegfaa syk agr2 mhc2d8.35a1 dock8 b2ml
hspa4l ambra1b mhc2dga mhc2dbb emilin2a mhc2d8.35b2 triobpa mhc2dhb

Identifier: GO:0045785
Synonyms: up regulation of cell adhesion; up-regulation of cell adhesion; upregulation of cell adhesion
Parent terms: is a regulation of cell adhesion; is a positive regulation of cellular process
Regulates: positively regulates cell adhesion
Child terms with annotated genes: positive regulation of cell-substrate adhesion (12); positive regulation of cell-cell adhesion (20); positive regulation of cell adhesion mediated by integrin (1)
